ZGPAT (zinc finger CCCH-type and G-patch domain containing)
Homo sapiens, ChEA3 tissue library, colon

Content: genes co-expressed with the factor in samples of this tissue

Co-expressed genes (300):
RP11-172F4.2, PRR25, SLC9A5, THA1P, NPM1P14, ADIPOR1P2, CBX3P1, RP11-578F21.2, RP11-355K23B.1, RP11-212P7.1, BRI3P1, TCEAL6, RP11-274B18.3, KATNBL1P2, EMILIN3, AC130360.8, RP3-468K18.7, RP11-757F18.3, RP11-1084J3.3, AC068044.1, RP11-295H24.3, CTD-2522E6.4, SPPL2B, RP11-872D17.8, FREY1,
ERP29P1, SETP5, RP11-79D8.2, PTGES3P3, RP11-640N20.8, FTH1P20, UST, RP11-514O12.4, AKR1B1P2, FSD2, RPL7P21, NECAB3, NBPF2P, CHIC2, RPS11P5, RP11-345J4.3, HSPB3, DYNLT4, IL6STP1, RLIMP2, AC011380.8, PUS1, HES7, OXCT2P1, DPP9,
ULK1, GDF7, PNMT, TAF6L, HINT3, MRPS18AP1, RACK1, SCAND3, METTL25B, NUDT18, C19orf48P, TP53AIP1, HNRNPA1P33, CDC5L, ZNF285BP, RDH12, RP11-364P2.2, CTC1, AC012065.5, RP11-347C12.3, TMC5, IRF3, PDCD6IPP1, NOP53, UBAP2,
ING5, DNAJB5P1, CHCHD2P6, MESP1, ETV2, SIAE, PCDHB4, URAHP, TBC1D13, KLHL34, LMO1, SNHG32, KLF15, GNL3, UBE2QL1, FZD9, ZNF446, RP11-512F24.1, EIF4A2, GTF2IP3, VSX1, ABC13-47488600E17.1, RP11-697N18.1, RP11-329A14.1, SC22CB-1E7.1,
SERINC4, ENKD1, TAF1D, RP11-302B13.5, BRAT1, RP11-425L10.1, TAF10, PROCA1, DDX39B, ABHD5, AC018463.4, FCGR2A, WDR37, RPL21, CTD-2207O23.3, JADE2, GPS2P1, TBC1D3I, PRR5-ARHGAP8, AC007318.5, BICRA, BORCS6, RABGGTB, PTGDR2, RARA,
CH17-125A10.1, NEK8, SH3BP5L, USF2, WDR81, RBM18, ABHD17A, FBF1, ING1, FBRSL1, KLF16, RNF10, DLK2, NEURL2, PNKDP1, FAAP100, RPS6P12, AMDHD2, ZNF213, GPX1P1, RNF220, UBXN6, ZNRF1, INTS5, H4C12,
EEF1A1P30, RP11-701H24.9, AL513523.1, AL513523.2, CSKMT, UCKL1, RPL23A, SETD1A, PRKCD, C16orf86, RPL18A, RASSF1, DKC1, KLF13, INPP5K, SAP30L, PIDD1, BLTP3A, ZC3H4, RXRB, RP11-51L5.7, DEAF1, ZSWIM3, BRD2, RP11-340I6.6,
SLC25A28, RP11-97C18.1, ZCCHC3, OGFR, RANBP1, KLC1, FBRS, TRAF4, MADD, ANAPC2, FAM131A, RXRA, GTPBP6, PRR14, TRO, GNPTAB, NOP56, MCRS1, RNH1, ARFGAP2, SEMA6C, ISLR2, RHOT2, TRADD, CSNK1G2,
HSF1, RP11-1223D19.2, NOP58, TMEM107, NLRP14, PRKACA, LRSAM1, RNF31, ATG4B, PPP6R2, STK11, AC003006.7, CRTC1, WDR86, DNAJC5, RBMX, AVPR2, UBXN1, MAP3K11, VPS51, USP20, FASTKD4, SNAI3, CAPN10, RP4-583P15.15,
ZNF865, RPL17, ACAP3, CCAR1, DDTL, ITPKC, ERICH6B, ZNF75A, ADPRS, DNLZ, UBAP2L, GIGYF1, RNPEPL1, SART1, AKAP8L, CCDC9, TBCC, CDC34, IGHV1OR15-3, DNM1P47, IARS2P1, EMX1, TAFAZZIN, EML3, MEPCE,
SELENOO, FBXW4, RELA, FBXL15, ADRB2, MROH8, RNF112, EXD1, PTOV1, PPP6R1, MAP2K2, TSR3, RP1-313L4.4, PAOX, PARP16, FRG1KP, ARFGAP1, NRBP1, ZFTRAF1, KCTD7, SLC66A2, SH3GL1P1, RP11-603B24.2, HDAC10, RDH14,
TMEM256-PLSCR3, RUFY1, ARMC5, SETD9, CDS2, NUDT16L1, TTLL10, ABCD1, LIMS3, NOSIP, RP11-195F19.5, ATP13A1, CSK, PLEKHM2, GNB2, KLK4, CD2BP2, POLG, REXO1, ENO3, CIMIP2B, SSNA1, RFESD, PPP1R37, INTS11
